Organism: Sus scrofa
Source: Gene Ontology annotations
Aspect: molecular function
Evidence codes: IEA electronic annotation

Genes annotated directly (3):
- HTR2A (5-hydroxytryptamine receptor 2A): enables, IEA
- HTR2B (5-hydroxytryptamine receptor 2B): enables, IEA
- HTR2C (5-hydroxytryptamine receptor 2C): enables, IEA

GO term: Gq/11-coupled serotonin receptor activity
Combining with serotonin and transmitting the signal across the membrane by activation of the Gq/11 subunit of an associated cytoplasmic heterotrimeric G protein complex. The Gq/11 subunit subsequently activates phospholipase C and results in an increase in inositol triphosphate (IP3) levels.
Identifier: GO:0001587
Synonyms: serotonin receptor activity, coupled via Gq/11
Parent terms: is a G protein-coupled serotonin receptor activity
